microRNA set: TSPAN17
Species: Homo sapiens
Database: miEAA, NPInter mature

microRNAs (2):
- hsa-miR-1976
- hsa-miR-744-3p
